Organism: Homo sapiens
Source: Human Phenotype Ontology gene annotations

Genes with this phenotype in their diseases (27):
- AIPL1 (AIP like 1 HSP90 co-chaperone): Leber congenital amaurosis (ORPHA:65, frequent)
- ALMS1 (ALMS1 centrosome and basal body associated protein): Leber congenital amaurosis (ORPHA:65, frequent)
- CABP4 (calcium binding protein 4): Leber congenital amaurosis (ORPHA:65, frequent)
- CEP290 (centrosomal protein 290): Leber congenital amaurosis (ORPHA:65, frequent)
- CRB1 (crumbs cell polarity complex component 1): Leber congenital amaurosis (ORPHA:65, frequent); Leber congenital amaurosis 8 (OMIM:613835, 3/3)
- CRX (cone-rod homeobox): Leber congenital amaurosis (ORPHA:65, frequent)
- GDF6 (growth differentiation factor 6): Leber congenital amaurosis (ORPHA:65, frequent)
- GUCY2D (guanylate cyclase 2D, retinal): Leber congenital amaurosis 1 (OMIM:204000, 2/6); Leber congenital amaurosis (ORPHA:65, frequent)
- IFT140 (intraflagellar transport 140): Leber congenital amaurosis (ORPHA:65, frequent)
- IMPDH1 (inosine monophosphate dehydrogenase 1): Leber congenital amaurosis (ORPHA:65, frequent)
- IQCB1 (IQ motif containing B1): Leber congenital amaurosis (ORPHA:65, frequent)
- KCNJ13 (potassium inwardly rectifying channel subfamily J member 13): Leber congenital amaurosis (ORPHA:65, frequent)
- LCA5 (lebercilin LCA5): Leber congenital amaurosis (ORPHA:65, frequent)
- LRAT (lecithin retinol acyltransferase): Leber congenital amaurosis (ORPHA:65, frequent)
- NMNAT1 (nicotinamide nucleotide adenylyltransferase 1): Leber congenital amaurosis (ORPHA:65, frequent); Leber congenital amaurosis 9 (OMIM:608553, 1/11)
- OTX2 (orthodenticle homeobox 2): Leber congenital amaurosis (ORPHA:65, frequent)
- PCYT1A (phosphate cytidylyltransferase 1A, choline): Leber congenital amaurosis (ORPHA:65, frequent)
- PRPH2 (peripherin 2): Leber congenital amaurosis (ORPHA:65, frequent)
- RD3 (RD3 regulator of GUCY2D): Leber congenital amaurosis (ORPHA:65, frequent)
- RDH12 (retinol dehydrogenase 12): Leber congenital amaurosis (ORPHA:65, frequent)
- RNU4-2 (RNA, U4 small nuclear 2): neurodevelopmental disorder with hypotonia, brain anomalies, distinctive facies, and absent language (OMIM:620851, 1/45)
- RPE65 (retinoid isomerohydrolase RPE65): Leber congenital amaurosis 2 (OMIM:204100); Leber congenital amaurosis (ORPHA:65, frequent)
- RPGRIP1 (RPGR interacting protein 1): Leber congenital amaurosis (ORPHA:65, frequent); Leber congenital amaurosis 6 (OMIM:613826, 35/57)
- SPATA7 (spermatogenesis associated 7): Leber congenital amaurosis (ORPHA:65, frequent)
- TUBB4B (tubulin beta 4B class IVb): Leber congenital amaurosis (ORPHA:65, frequent)
- TULP1 (TUB like protein 1): Leber congenital amaurosis (ORPHA:65, frequent)
- USP45 (ubiquitin specific peptidase 45): Leber congenital amaurosis (ORPHA:65, frequent)

Genes in whose patients this phenotype was looked for and not seen (1):
- TULP1 : Leber congenital amaurosis 15 (OMIM:613843, 0/7)

Phenotype: Eye poking
Repetitive pressing, poking, and/or rubbing in the eyes.
Identifier: HP:0001483
Synonyms: Blindism; Eye pressing; Ocular auto-stimulation; Oculodigital phenomenon
Parent terms: is a Self-injurious behavior; is a Stereotypic movements of face and head; is a Tactile sensory seeking
